Organism: Homo sapiens
Source: Enrichr library Rummagene transcription factors
Set type: gene sets mined from supplementary tables of open-access papers
Resource: https://rummagene.com/

Genes (100):
- ACSL3 (acyl-CoA synthetase long chain family member 3)
- AP1G1 (adaptor related protein complex 1 subunit gamma 1)
- AP3B1 (adaptor related protein complex 3 subunit beta 1)
- ATG12 (autophagy related 12)
- ATP2B1 (ATPase plasma membrane Ca2+ transporting 1)
- B3GNT5 (UDP-GlcNAc:betaGal beta-1,3-N-acetylglucosaminyltransferase 5)
- B4GALT1 (beta-1,4-galactosyltransferase 1)
- BAP1 (BRCA1 associated deubiquitinase 1)
- BCL10 (BCL10 immune signaling adaptor)
- BMP2K (BMP2 inducible kinase)
- BRD2 (bromodomain containing 2)
- CCNK (cyclin K)
- CHD1 (chromodomain helicase DNA binding protein 1)
- CHMP2B (charged multivesicular body protein 2B)
- CSRNP1 (cysteine and serine rich nuclear protein 1)
- CWC25 (CWC25 spliceosome associated protein)
- DDX3X (DEAD-box helicase 3 X-linked)
- EIF4G3 (eukaryotic translation initiation factor 4 gamma 3)
- ELL2 (elongation factor for RNA polymerase II 2)
- ETF1 (eukaryotic translation termination factor 1)
- FAM13B (family with sequence similarity 13 member B)
- FAM91A1 (family with sequence similarity 91 member A1)
- FEM1C (fem-1 homolog C)
- FOSL2 (FOS like 2, AP-1 transcription factor subunit)
- GADD45B (growth arrest and DNA damage inducible beta)
- GALNT3 (polypeptide N-acetylgalactosaminyltransferase 3)
- GGNBP2 (gametogenetin binding protein 2)
- GNA13 (G protein subunit alpha 13)
- GZF1 (GDNF inducible zinc finger protein 1)
- H3-3A (H3.3 histone A)
- H3-5 (H3.5 histone)
- HIF1A (hypoxia inducible factor 1 subunit alpha)
- HMGCS1 (3-hydroxy-3-methylglutaryl-CoA synthase 1)
- ICAM1 (intercellular adhesion molecule 1)
- IQSEC1 (IQ motif and Sec7 domain ArfGEF 1)
- ITPRIP (inositol 1,4,5-trisphosphate receptor interacting protein)
- ITSN2 (intersectin 2)
- IVNS1ABP (influenza virus NS1A binding protein)
- JARID2 (jumonji and AT-rich interaction domain containing 2)
- JMJD6 (jumonji domain containing 6, arginine demethylase and lysine hydroxylase)
- KAT5 (lysine acetyltransferase 5)
- LARP7 (La ribonucleoprotein 7, transcriptional regulator)
- LONRF1 (LON peptidase N-terminal domain and ring finger 1)
- MAP1LC3B (microtubule associated protein 1 light chain 3 beta)
- MAP1LC3B2 (microtubule associated protein 1 light chain 3 beta 2)
- MAP3K8 (mitogen-activated protein kinase kinase kinase 8)
- MAPKAPK2 (MAPK activated protein kinase 2)
- MED13 (mediator complex subunit 13)
- MEF2D (myocyte enhancer factor 2D)
- MOB1A (MOB kinase activator 1A)
- MTPN (myotrophin)
- NFIL3 (nuclear factor, interleukin 3 regulated)
- NFKB2 (nuclear factor kappa B subunit 2)
- NFKBIB (NFKB inhibitor beta)
- NFYA (nuclear transcription factor Y subunit alpha)
- NIPA2 (NIPA magnesium transporter 2)
- NR1H2 (nuclear receptor subfamily 1 group H member 2)
- PCF11 (PCF11 cleavage and polyadenylation factor subunit)
- PDE4B (phosphodiesterase 4B)
- PDS5B (PDS5 cohesin associated factor B)
- PIM3 (Pim-3 proto-oncogene, serine/threonine kinase)
- PLEK (pleckstrin)
- PMAIP1 (phorbol-12-myristate-13-acetate-induced protein 1)
- PNPLA8 (patatin like domain 8, phospholipase A2)
- PPP1R15B (protein phosphatase 1 regulatory subunit 15B)
- PRKCB (protein kinase C beta)
- PTP4A1 (protein tyrosine phosphatase 4A1)
- PURB (purine rich element binding protein B)
- RAP2C (RAP2C, member of RAS oncogene family)
- RBM22 (RNA binding motif protein 22)
- REL (REL proto-oncogene, NF-kB subunit)
- RELT (RELT TNF receptor)
- RHBDF2 (rhomboid 5 homolog 2)
- RLF (RLF zinc finger)
- RLIM (ring finger protein, LIM domain interacting)
- SAMD8 (sterile alpha motif domain containing 8)
- SKIL (SKI like proto-oncogene)
- SLC38A2 (solute carrier family 38 member 2)
- SMNDC1 (survival motor neuron domain containing 1)
- SMURF1 (SMAD specific E3 ubiquitin protein ligase 1)
- SPATA2L (spermatogenesis associated 2 like)
- SPRTN (SprT-like N-terminal domain)
- SPTY2D1 (SPT2 chromatin protein domain containing 1)
- TAGAP (T cell activation RhoGTPase activating protein)
- TENT2 (terminal nucleotidyltransferase 2)
- TINF2 (TERF1 interacting nuclear factor 2)
- TP53INP2 (tumor protein p53 inducible nuclear protein 2)
- TSC22D2 (TSC22 domain family member 2)
- U2AF1 (U2 small nuclear RNA auxiliary factor 1)
- USF3 (upstream transcription factor family member 3)
- USP8 (ubiquitin specific peptidase 8)
- VAV3 (vav guanine nucleotide exchange factor 3)
- VCPKMT (valosin containing protein lysine methyltransferase)
- VTI1A (vesicle transport through interaction with t-SNAREs 1A)
- WASHC4 (WASH complex subunit 4)
- WHR1 (winged helix repair factor 1)
- YTHDF3 (YTH N6-methyladenosine RNA binding protein F3)
- YWHAZ (tyrosine 3-monooxygenase/tryptophan 5-monooxygenase activation protein zeta)
- ZKSCAN5 (zinc finger with KRAB and SCAN domains 5)
- ZNRF2 (zinc and ring finger 2)

Set: PMC4580625-pone.0138726.s006.xlsx-Immune Molecular modules-SKIL Mod SKIL
Study: PMC4580625
